# chlamydia

Organism: Mus musculus
Source: Rat Genome Database disease ontology annotations
Evidence codes: IEP expression pattern; IMP mutant phenotype; ISO sequence orthology

A commensal bacterial infectious disease that is caused by Chlamydia trachomatis.

Genes annotated directly (11):
- Mir21a (microRNA 21a): IEP PMID:27448447
- Ido1 (indoleamine 2,3-dioxygenase 1): treatment, ISO PMID:30832593
- Cd40 (CD40 antigen): IEP PMID:20102413
- Icam1 (intercellular adhesion molecule 1): IEP PMID:19728926
- Ccr5 (C-C motif chemokine receptor 5): IMP PMID:16118671
- Tnf (tumor necrosis factor): ISO from CTD PMID:19203382
- Il17a (interleukin 17A): IEP PMID:20228193; IMP PMID:19812198
- Foxp3 (forkhead box P3): treatment, ISO PMID:30832593
- Tgfb1 (transforming growth factor, beta 1): treatment, ISO PMID:30832593
- Ifng (interferon gamma): ISO from CTD PMID:19203382
- Il13 (interleukin 13): IMP PMID:21573182

Further genes annotated to more specific terms (10):
Ido2, Cxcl15, Col1a1, Il10, Pdcd1, Nos2, H2-M2, H2-Q4, Cd274, Pik3cd

Identifier: DOID:11263
Synonyms: Chlamydia Infection; chlamydia infections; chlamydial disease; chlamydial Infection; chlamydia trachomatis infectious disease
Parent terms: is a commensal bacterial infectious disease; is a Bacterial Sexually Transmitted Diseases; is a Chlamydiaceae Infections
Child terms with annotated genes: Chlamydia pneumonia (6); trachoma (7)
